# MP:0003572 abnormal uterus development

Organism: Mus musculus
Source: Enrichr library MGI Mammalian Phenotype 2017
Set type: genes associated with a phenotype

Genes (13):
Sh2b1 Cdkn1c Cyp7b1 Kiss1 Esr1 Spo11 Pgr Pax8 Csf1 Timp1 Lhx3 Kpna1 Cyp19a1
